receptor internalization
Homo sapiens, Harmonizome dataset GO Biological Process Annotations 2023

A receptor-mediated endocytosis process that results in the movement of receptors from the plasma membrane to the inside of the cell. The process begins when cell surface receptors are monoubiquitinated following ligand-induced activation. Receptors are subsequently taken up into endocytic vesicles from where they are either targeted to the lysosome or vacuole for degradation or recycled back to the plasma membrane. (Gene Ontology, GO_0031623)

Link: http://amigo.geneontology.org/amigo/term/GO_0031623
Set type: biological process
Association: gene-biological process associations from curated gene annotations
Measurement: association by literature curation

Genes (52):
ACKR3, ADM, AP2M1, ARR3, ARRB1, ARRB2, CALCRL, CAV1, CAV3, CCL14, CD36, CD81, CD9, CEACAM1, CLTC, CXCL8, CXCR1, CXCR2, DMBT1, DNM1, DNM2, DNM3, DRD3, ENTREP1, FCER1G,
GRB2, GRK2, GRK3, GRK4, GTF2H2, HGS, ITCH, ITGB1, ITGB2, LDLRAP1, LILRB1, LILRB4, LMBRD1, LRP1, NEDD4, PICALM, RAB31, RAB5A, RALA, RALB, RAMP1, RAMP2, RAMP3, SNCA, SNX1,
SYK, TFRC
